peptide-methionine (S)-S-oxide reductase activity
Dictyostelium discoideum, Gene Ontology annotations

Catalysis of the reaction: L-methionyl-[protein] + [thioredoxin]-disulfide + H2O = L-methionyl-(S)-S-oxide-[protein] + [thioredoxin]-dithiol.

Identifier: GO:0008113
Synonyms: methionine sulfoxide (protein) reductase activity; peptide-methionine-(S)-S-oxide reductase activity; protein-methionine-S-oxide reductase activity
Parent terms: is a oxidoreductase activity, acting on a sulfur group of donors, disulfide as acceptor; is a catalytic activity, acting on a protein
Aspect: molecular function
Evidence codes: IBA biological aspect of ancestor; IEA electronic annotation

Genes annotated directly (1):
- DDB_G0276579 (hypothetical protein): enables, IEA; IBA
